Organism: Xenopus laevis
Source: Gene Ontology annotations
Aspect: biological process
Evidence codes: IMP mutant phenotype

Genes annotated directly (1):
- cdc7.L (cell division cycle 7 L homeolog): acts upstream of or within, IMP PMID:24403013

GO term: positive regulation of G1/S transition of mitotic cell cycle
Any signaling pathway that increases or activates a cell cycle cyclin-dependent protein kinase to modulate the switch from G1 phase to S phase of the mitotic cell cycle.
Identifier: GO:1900087
Synonyms: up regulation of G1/S transition of mitotic cell cycle; up-regulation of G1/S transition of mitotic cell cycle; upregulation of G1/S transition of mitotic cell cycle
Parent terms: is a positive regulation of mitotic cell cycle phase transition; is a positive regulation of cell cycle G1/S phase transition; is a regulation of G1/S transition of mitotic cell cycle
Regulates: positively regulates G1/S transition of mitotic cell cycle
